Gene list: hyi
Species: Homo sapiens
Database: Harmonizome dataset GeneRIF Biological Term Annotations
Description: hydroxypyruvate isomerase (putative). This gene encodes a putative hydroxypyruvate isomerase, which likely catalyzes the conversion of hydroxypyruvate to 2-hydroxy-3-oxopropanoate, and may be involved in carbohydrate transport and metabolism. Alternatively spliced transcript variants encoding different isoforms have been found for this gene. [provided by RefSeq, Aug 2011] (NCBI Entrez Gene Database, 81888)
Set type: biological term
Association: gene-biological term associations from literature-supported statements describing functions of genes
Measurement: association by literature curation

Genes (2):
HYI, NREP
